INTS10
Homo sapiens, miEAA, NPInter mature

microRNAs (8):
- hsa-miR-147b-3p
- hsa-miR-455-3p
- hsa-miR-361-3p
- hsa-miR-1197
- hsa-miR-155-3p
- hsa-miR-877-3p
- hsa-miR-490-3p
- hsa-miR-1229-3p
